# N-terminal peptidyl-methionine acetylation

Organism: Candida dubliniensis CD36
Source: Gene Ontology annotations
Aspect: biological process
Evidence codes: IEA electronic annotation

The acetylation of the N-terminal methionine of proteins to form the derivative N-acetyl-L-methionine.

Genes annotated directly (2):
- CD36_41660 (peptide alpha-N-acetyltransferase): acts upstream of or within, IEA
- CD36_82180 (uncharacterized protein): acts upstream of or within, IEA

Identifier: GO:0017196
Parent terms: is a N-terminal protein amino acid acetylation; is a peptidyl-methionine modification
